# ZBTB49 (zinc finger and BTB domain containing 49)

Organism: Homo sapiens
Source: ChEA3 tissue library, endocrine glands
Content: genes co-expressed with the factor in samples of this tissue

Co-expressed genes (300):
RP1-130H16.18, SLC26A5, ZKSCAN8P1, VTI1BP1, STYK1, GLIS1, CRYZ, ZNF30, PRIMPOL, CTD-2583A14.10, ASIP, SPMIP6, CATSPER3, SELENOV, MAP7D1, CCDC47, CANX, SBK3, AURKC, FUBP3, CTC-260E6.2, MSANTD3-TMEFF1, THPO, TNNT1, C1orf87,
CYP3A7-CYP3A51P, RP5-874C20.8, SPATA9, GLS2, RP3-369A17.6, RP11-296A16.1, MYL2, CTD-2026G22.1, WDR38, MMP27, SH2D4B, HS3ST6, DBX2, SLN, FLNC, SLC5A11, TNNT3, GOLGA8K, YBX3, ZNF202, TMEM59, CFAP61, HOXD3, TRDN, C9orf43,
TMEM151A, MIOS, ALDH3A1, ARPC4-TTLL3, C10orf90, ZHX1-C8orf76, RP11-169K16.8, TNNI2, LARP4P, ZNF622, PMF1-BGLAP, PPP1R3F, PEX14, CDKN3, RGS7, AC002310.11, TSKS, PROC, RASL10A, XPNPEP2, TAC1, CSDE1, OPN4, CTD-2027I19.2, AMPD1,
MYH15, RP11-443P15.2, ART5, HNRNPDL, TAS2R14, CES1P1, ASGR2, EWSR1, PES1, CRHR2, KRABD3, UPF2, DHRS7C, STX19, ODAM, KRI1, TTLL10, NT5C3AP1, ZFP91-CNTF, FIP1L1, ACTN2, LIG1, SEL1L2, RAP1A, TULP2,
EIF1, TBCE, VIP, ALOX12P1, SPA17, HSPA4, CEP85, CBFB, TMEM39B, MAGOH, EEPD1, IL18RAP, JAKMIP1, ZNF597, FANCM, MTMR14, RAD21L1, RPS16, GLI1, PSRC1, ALKBH2, UNC45B, RIBC1, BAG3, DNAJA2,
ANKDD1B, SMTNL1, AIMP1, KLHDC9, THRAP3P1, TRIM63, ASB14, LOC102724594, MYNN, FBXL5, KCNE2, ANGPTL8, SAE1, GLRA4, TNNI1, ING4, CASC3, SPINK5, DDX23, THSD7B, BATF2, RP11-578F21.6, MYF6, NUP107, FANCE,
DTX2P1, SLC6A12, ZNF77, DCAF6, LIN9, SPEF1, CKAP2, CUTC, RBM34, SOBP, CACNG6, THRAP3, MAT2B, TRAPPC13, TRA2A, NPAS1, CAVIN4, NSMCE1, AP3B1, APOBEC3H, TOR1AIP1, GSTM1, MACROH2A1, RHOA, RASGEF1C,
SH2D2A, ZSCAN21, TMEM161A, FHL3, IRX6, SASS6, PARD6A, ABLIM2, TDRD7, PPP1R36, ZNF653, BFSP1, TTC13, SLC26A9, GOLGA5, NCAPH2, EGF, AC084219.2, CTNNAL1, SERPINF2, KEAP1, CAP2, GOLGA8VP, VIT, PPP1R8,
ATP6V0C, RAMP1, INMT-MINDY4, AC002985.3, MYOZ1, PRKAG2, CD1D, KCNH8, ADA, ARPP21, MAST2, GAL3ST1, IL15RA, ZBTB14, CCDC136, RBM11, KLF3P1, LARP7, WEE2, PELI3, RP11-548K23.11, P2RX5, CDK1, AMY2A, ZKSCAN4,
DDX24, MBD2, NRG3, HMGB2P1, UBE2C, HYI, ERC2, COP1, RTN2, SLF1, PCDH19, ATP5MC1P4, GTF3C3, REM1, TMPRSS11A, NRAP, NAA50, DAZAP1, EFNA3, CTNNBL1, MMP21, PRRG2, USP25, PNPLA4, RP11-54D18.4,
SSRP1, RP11-512F24.1, HMGB2, GLMN, KIR2DP1, ALG1L11P, CDC45, ALG1L10P, KIF4B, RP11-561C5.4, SMIM18, CAST, NAT1, KRT18P61, RP11-182N22.7, RHOXF1P3, RP11-38G5.3, TECTA, PTTG3P, RP4-761I2.5, SETSIP, USP39, RBAK-RBAKDN, HNRNPUL2-BSCL2, RP11-734E19.1,
RRP36, OR52A4P, TBC1D3JP, NUFIP1P1, HNRNPA1P64, RPL7AP57, OR4K3, ZNF807P, EBF3, CROCCP1, HMGB1P16, VDAC3P1, RPL21P112, RPL6P9, SGTA, RP11-489M13.1, RPL31P3, ELAVL4, HNRNPDP1, CXXC1, PTPMT1, ZMAT2, CTB-2L9.1, AC007899.3, DYNLL1P2
